Organism: Mus musculus
Source: Gene Ontology annotations
Aspect: biological process
Evidence codes: IGI genetic interaction; IMP mutant phenotype; TAS traceable author statement

Genes annotated directly (10):
- Ctr9 (CTR9 homolog, Paf1/RNA polymerase II complex component): acts upstream of or within, IGI with Pou5f1 PMID:24036311; IMP PMID:24036311
- Hbegf: involved in, TAS PMID:10101133
- Ints1 (integrator complex subunit 1): acts upstream of or within, IMP PMID:17544522
- Nbn (nibrin): involved in, IMP PMID:14612522
- Pou5f1 (POU domain, class 5, transcription factor 1): acts upstream of or within, IGI with Ctr9 PMID:24036311
- Rad51b (RAD51 paralog B): acts upstream of or within, IMP PMID:10567591
- Rtf1 (RTF1, Paf1/RNA polymerase II complex component): acts upstream of or within, IMP PMID:24036311
- Smarca4 (SWI/SNF related, matrix associated, actin dependent regulator of chromatin, subfamily a, member 4): acts upstream of or within, IMP PMID:11163203
- Ubtfl1 (upstream binding transcription factor, RNA polymerase I-like 1): acts upstream of or within, IMP PMID:19915186
- Zfp830 (zinc finger protein 830): acts upstream of or within, IMP PMID:15988037

Further genes annotated to more specific terms (20):
Acvr1c, Brca2, Brd4, Chek1, Cops2, Dicer1, Dmbt1, Esrrb, Gins1, Gins4, Ncapg2, Ndel1, Palb2, Pelo, Prpf19, Sall4, Sbds, Setdb1, Taf8, Zpr1

GO term: blastocyst growth
An increase in size of a blastocyst due to expansion of the blastocoelic cavity cell shape changes and cell proliferation.
Identifier: GO:0001832
Parent terms: is a developmental growth; part of blastocyst development
Child terms with annotated genes: inner cell mass cell proliferation (18); trophectodermal cell proliferation (4)
